Organism: Homo sapiens
Source: GTRD 20.06 (part 10 of 10)
Method: at least one ChIP-seq meta-cluster of the factor in the promoter, -1000 to +100 bp from the transcription start site

Bound genes, continued:
SLC47A2, AC010913.1, KRT4, KDM3A, MRPS17, PLA2G12A, BBOF1, ENSG00000257497, MIA2-AS1, MRM2, PPM1F, MS4A6A, ATP5F1C, EIF3J, AC019254.1, HAAO, LINC02202, XKR9, RHOBTB3, MARCKSL1, SLC6A8, ZNF697, TMEM231, FRA10AC1, CNIH1,
MAN2A1, FKBP8, RPS2, QPCT, ENSG00000276675, CGB7, INPP5B, ENSG00000272281, CIAO2AP1, SNAPC4, UNC79, H3P41, RNA5SP221, PBK, MX2, LINC00454, YDJC, ZNF687-AS1, RPL36A-HNRNPH2, CACTIN, CITED1, SH3TC1, WDR26, ZBTB3, LOC124903372,
ELOVL1, EXOC1, MIR7157, ENSG00000283485, MIR668, NAPA, UBE2Q2P9, RPS7P3, RIC8A, WDFY2, DACH2, LOC124904917, ZNF440, GSX1, ENSG00000244676, FAS, MSANTD2-AS1, ENSG00000280351, ENSG00000213250, RNU6-1147P, ENSG00000213645, SPATS2, PKMYT1, PASD1, MZT1,
PREX2, ENSG00000228616, MIR548AQ, ENSG00000260668, ZNF85, MIER2, BRI3BP, HOOK1, ENSG00000249881, TXNRD2, PES1, ENSG00000232187, PPFIA4, ACCS

Factor: TRIM28 (tripartite motif containing 28)
